Organism: Homo sapiens
Source: Harmonizome dataset GeneRIF Biological Term Annotations
Set type: biological term
Association: gene-biological term associations from literature-supported statements describing functions of genes
Measurement: association by literature curation

Genes (80):
DCN, SOX5, EGFR, RAC1, ROR2, THOC5, NOS3, PXN, LPAR5, ADCY10, ENPP2, AKT1, BBS2, CDKN2A, CBY1, LPAR3, IGF1R, IQGAP1, SCNN1G, MST1R, PKD1, CTSL, CDK14, SCNN1B, LAMC2,
NME1, CCL5, L1CAM, TGFB1, ZYX, AQP9, SMAD3, KLC4, WNT5A, WASF1, MYH10, AHCY, APC, ITGB1, LAMB3, HMOX2, OLIG2, DST, MYH14, VAV2, IGF1, AHR, TAGLN2, GSK3B, MYO1A,
SCNN1A, GFAP, ITGAV, ODF2, CTNND1, ISG15, BCAR1, MYO1B, HOXD3, CDH2, BBS4, GIT1, CCNO, STAT3, ITGA2, CTNNBIP1, EZR, PTK2, CCL19, MYO1C, SPAG6, GDF9, FLCN, TRIM21, NCKAP1L,
TLR5, CAPN2, TWIST1, RHOA, TIAM1

Set: motile
